Mycobacterium Infections
Rattus norvegicus, Rat Genome Database disease ontology annotations

Infections with bacteria of the genus MYCOBACTERIUM.

Identifier: DOID:9001415
Synonyms: Mycobacterial Disease; mycobacterium infection
Parent terms: is a Actinomycetales Infections
Child terms with annotated genes: immunodeficiency 86 (1); immunodeficiency 88 (1); immunodeficiency 31B (1); leprosy (34); tuberculosis (148); Paratuberculosis (6); Nontuberculous Mycobacterium Infections (22)
Evidence codes: IEP expression pattern; ISO sequence orthology

Genes annotated directly (15):
- Slc11a1 (solute carrier family 11 member 1): ISO PMID:11821237
- Defb4 (defensin beta 4): ISO PMID:11296379
- Ace (angiotensin I converting enzyme): ISO PMID:15881283
- Cd36 (CD36 molecule): ISO PMID:20950462
- Mir146a (microRNA 146a): ISO PMID:27025258
- RT1-Db1 (RT1 class II, locus Db1): susceptibility, ISO PMID:15881283
- Tnfrsf8 (TNF receptor superfamily member 8): ISO from CTD PMID:15316035
- Defb5 (defensin beta 5): ISO PMID:11296379
- Ifng (interferon gamma): IEP PMID:19060451
- Il12rb1 (interleukin 12 receptor subunit beta 1): ISO from ClinVar PMID:25741868
- Stat1 (signal transducer and activator of transcription 1): ISO from CTD PMID:11452125
- Il22 (interleukin 22): ISO PMID:19864591
- Ripk3 (receptor-interacting serine-threonine kinase 3): ameliorates, ISO PMID:28401933
- Ifngr1 (interferon gamma receptor 1): ISO PMID:15589309; ISO PMID:21266457
- Tnfsf8 (TNF superfamily member 8): ISO from CTD PMID:15316035

Further genes annotated to more specific terms (166):
Abcb1a, Ada, Adam17, Adipoq, Ager, Akt1, Alox5, Aoc3, Asap1, Atf3, Batf2, Batf3, Btnl2, C1r, C3, Card11, Cbs, Ccdc122, Ccdc88b, Ccl1, Ccl19, Ccl2, Ccl22, Ccl4, Ccl5,
Ccr2, Ccr5, Cd14, Cd163, Cd1d1, Cd209c, Cd209d, Cd274, Cd40lg, Cd86, Cd8a, Cebpb, Cfb, Cftr, Chit1, Ciita, Cish, Clec4m, Coro1a, Crp, Cxcl10, Cxcl2, Cxcl6, Cxcl9, Cybb,
Cyp27b1, Cyp2b3, Cyp2c6, Ddit3, Dusp14, Egfr, Ereg, F2, Fcgr1a, Flg, Foxp3, Gbe1, Gbp5, Gc, Ggt1, Gpa33, Gsn, Gstm1, Gstt1, Gzma, Has1, Havcr2, Hp, Ido1, Ifngr2,
Ikbkg, Il10, Il12b, Il13, Il15, Il17a, Il17f, Il18, Il1a, Il1b, Il1r1, Il1rl1, Il1rn, Il23a, Il23r, Il27, Il27ra, Il33, Il4, Il4r, Il6, Il6r, Irak1, Irak3, Irf1,
Irgm, Isg15, Itih4, Jun, Kir3dl1, Kit, Klrk1, Lacc1, Lcn2, Lrrk2, Lta, Marco, Mbl2, Mif, Mill1, Mir30a, Mmp3, Mmp7, Mmp8, Mmp9, Mrc1, Nat2, Nfe2l2, Nfkbia, Nod2,
Nos2, Nrg1, Parl, Pdcd1, Pdcd1lg2, Pik3cg, Plaur, Ptgdr2, Ptpn22, Rab32, Ripk2, Rora, Rorc, RT1-Ba, RT1-Bb, RT1-CE15, RT1-CE16, RT1-Hb-ps1, Sftpa1, Sp110, Spp1, Sppl2a, Sting1, Tap1, Tap2,
Tbx21, Tf, Tirap, Tlr1, Tlr10, Tlr2, Tlr4, Tlr6, Tlr8, Tlr9, Tnc, Tnf, Tnfrsf1b, Tnfsf15, Trem1, Vdr
